# DNA clamp unloader activity

Organism: Gallus gallus
Source: Gene Ontology annotations
Aspect: molecular function
Evidence codes: IBA biological aspect of ancestor; IEA electronic annotation

Facilitating the opening of the ring structure of the PCNA complex, or any of the related sliding clamp complexes, and their removal from the DNA duplex, driven by ATP hydrolysis.

Genes annotated directly (2):
- ATAD5 (ATPase family, AAA domain containing 5): enables, IBA; IEA
- RFC1 (replication factor C subunit 1): enables, IBA; IEA

Identifier: GO:0061860
Synonyms: DNA clamp unloading activity
Parent terms: is a ATP-dependent activity, acting on DNA
